# Hao-Fountain syndrome

Organism: Homo sapiens
Source: GenCC gene-disease validity submissions

Genes (1):
- USP7 (ubiquitin specific peptidase 7): strong (autosomal dominant, Ambry Genetics); definitive (autosomal dominant, ClinGen) PMID:26365382 PMID:30679821; strong (autosomal dominant, Illumina) PMID:23452853 PMID:26365382

Identifier: MONDO:0014805
